PD242949
Homo sapiens, Probes & Drugs

Targets (8):
- CYP1A2 (cytochrome P450 family 1 subfamily A member 2): biochemical pActivity 4.47
- CYP2C19 (cytochrome P450 family 2 subfamily C member 19): biochemical pActivity 5.05
- CYP2C9 (cytochrome P450 family 2 subfamily C member 9): biochemical pActivity 5.4
- CYP2D6 (cytochrome P450 family 2 subfamily D member 6 (gene/pseudogene)): biochemical pActivity 4.38
- CYP3A4 (cytochrome P450 family 3 subfamily A member 4): biochemical pActivity 4.7
- TACR1 (tachykinin receptor 1): biochemical pActivity 5.8
- TACR2 (tachykinin receptor 2): biochemical pActivity 4.89
- TACR3 (tachykinin receptor 3): biochemical pActivity 6.43; cellular pActivity 6.59
